# achromatopsia 4

Organism: Xenopus tropicalis
Source: Alliance of Genome Resources disease annotations
Evidence codes: IEA electronic annotation

An achromatopsia that has material basis in homozygous or compound heterozygous mutation in the GNAT2 gene on chromosome 1p13.

Associated genes (1):
- gnat2 (guanine nucleotide binding protein (G protein), alpha transducing activity polypeptide 2): implicated via orthology, IEA based on GNAT2 (Hsa), Gnat2 (Mmu)

Identifier: DOID:0110010
Synonyms: ACHM4; GNAT2-RELATED CONDITION; GNAT2-RELATED DISORDERS
Parent terms: is a achromatopsia; is a Hereditary Eye Diseases
